lysine-acetylated histone binding
Homo sapiens, Harmonizome dataset GO Molecular Function Annotations 2023

Interacting selectively and non-covalently with a histone in which a lysine residue has been modified by acetylation. (Gene Ontology, GO_0070577)

Link: http://amigo.geneontology.org/amigo/term/GO:0070577
Set type: molecular function
Association: gene-molecular function associations from curated gene annotations
Measurement: association by literature curation

Genes (24):
ATAD2B BAZ2A BRD2 BRD3 BRD4 BRD7 BRD9 BRDT CARM1 DPF2 KMT2A MLLT1 MLLT3 PHIP PSME4 SMARCA4 TAF1 TAF1L THAP7 TRIM24 YEATS4 ZMYND8 ZZEF1 ZZZ3
